Organism: Homo sapiens
Source: DSigDB
Evidence: PubChem bioassay activity

Targets (2):
- EHMT2 (euchromatic histone lysine methyltransferase 2): Potency 10.0 uM
- NFE2L2 (NFE2 like bZIP transcription factor 2): Potency 42.1632 uM

Compound: Isoeugenol
